Disease: juvenile myoclonic epilepsy 10
Species: Homo sapiens
Database: Alliance of Genome Resources disease annotations
Description: A juvenile myoclonic epilepsy that has material basis in heterozygous mutation in ICK on chromosome 6p12.1.
Identifier: DOID:0111325
Synonyms: EJM10
Parent terms: is a juvenile myoclonic epilepsy
Evidence codes: IAGP association of genotype and phenotype

Associated genes (1):
- CILK1 (ciliogenesis associated kinase 1): implicated, IAGP
